Foveal Hypoplasia
Rattus norvegicus, Rat Genome Database disease ontology annotations

This disease is defined as the lack of foveal depression with continuity of all neurosensory retinal layers in the presumed foveal area. Foveal hypoplasia as an isolated entity is a rare phenomenon; it is usually described in association with other ocular disorders, such as aniridia, microphthalmia, albinism, or achromatopsia. All reported cases of foveal hypoplasia have been accompanied by decreased visual acuity and nystagmus.

Identifier: DOID:9001923
Parent terms: is a Hereditary Eye Diseases; is a congenital nystagmus
Child terms with annotated genes: foveal hypoplasia 1 (1); foveal hypoplasia 2 (1); Foveal Hypoplasia 3 (1)
Evidence codes: ISO sequence orthology

Genes annotated directly (15):
- Pax6 (paired box 6): ISO from ClinVar PMID:12634864
- Hps1 (HPS1, biogenesis of lysosomal organelles complex 3 subunit 1): ISO from ClinVar PMID:25741868
- Atoh7 (atonal bHLH transcription factor 7): ISO from ClinVar PMID:28492532
- Opa3 (outer mitochondrial membrane lipid metabolism regulator OPA3): ISO from ClinVar PMID:31696227
- Ticam1 (TIR domain containing adaptor molecule 1): ISO from ClinVar PMID:25741868
- Tyrp1 (tyrosinase-related protein 1): ISO from ClinVar PMID:16199547
- Ttn (titin): ISO from ClinVar PMID:25741868
- Slc45a2 (solute carrier family 45, member 2): ISO from ClinVar PMID:25741868
- Nrl (neural retina leucine zipper): ISO from ClinVar PMID:25741868
- Fmo3 (flavin containing dimethylaniline monoxygenase 3): ISO from ClinVar PMID:35853340
- Slc38a8 (solute carrier family 38, member 8): ISO from ClinVar PMID:24045842
- Efl1 (elongation factor like GTPase 1): ISO from ClinVar PMID:25741868
- Bckdk (branched chain ketoacid dehydrogenase kinase): ISO from ClinVar PMID:25741868
- Oca2 (OCA2 melanosomal transmembrane protein): ISO from ClinVar PMID:19865097
- Tyr (tyrosinase): ISO from ClinVar PMID:11295837

Further genes annotated to more specific terms (1):
- Ahr (aryl hydrocarbon receptor)
